Organism: Homo sapiens
Source: DisGeNET, curated associations
Class: Disease or Syndrome

Associated genes (11):
- AGT (angiotensinogen): score 0.30; CTD; 1 papers
- APOE (apolipoprotein E): score 0.30; CTD; 1 papers
- FASLG (Fas ligand): score 0.30; CTD; 1 papers
- GSTP1 (glutathione S-transferase pi 1): score 0.30; CTD; 1 papers
- HMOX1 (heme oxygenase 1): score 0.30; CTD; 1 papers
- PLAU (plasminogen activator, urokinase): score 0.30; CTD; 1 papers
- PODXL (podocalyxin like): score 0.30; CTD; 1 papers
- CCL2 (C-C motif chemokine ligand 2): score 0.30; CTD; 1 papers
- TP53 (tumor protein p53): score 0.30; CTD; 1 papers
- CD163 (CD163 molecule): score 0.30; CTD; 1 papers
- MRAS (muscle RAS oncogene homolog): score 0.30; CTD; 1 papers

Disease: External Carotid Artery Diseases
UMLS: C0600178
